regulation of phosphorylation
Homo sapiens, miEAA, miRPathDB GO Biological process mature

microRNAs (107):
- hsa-miR-205-5p
- hsa-let-7c-3p
- hsa-miR-214-3p
- hsa-miR-31-5p
- hsa-miR-27a-3p
- hsa-miR-133b
- hsa-miR-486-3p
- hsa-miR-221-3p
- hsa-miR-27b-3p
- hsa-miR-15b-5p
- hsa-miR-184
- hsa-miR-155-5p
- hsa-miR-21-5p
- hsa-miR-30a-3p
- hsa-miR-26b-5p
- hsa-miR-574-3p
- hsa-miR-206
- hsa-miR-16-5p
- hsa-miR-195-5p
- hsa-miR-3191-5p
- hsa-miR-15a-5p
- hsa-miR-451a
- hsa-miR-708-5p
- hsa-miR-19a-3p
- hsa-miR-519c-3p
- hsa-miR-22-3p
- hsa-miR-494-3p
- hsa-miR-625-3p
- hsa-miR-185-5p
- hsa-miR-19b-3p
- hsa-miR-125a-5p
- hsa-miR-5681a
- hsa-miR-140-5p
- hsa-miR-196b-5p
- hsa-miR-582-5p
- hsa-miR-448
- hsa-miR-148a-3p
- hsa-miR-424-5p
- hsa-miR-124-3p
- hsa-miR-100-5p
- hsa-miR-4791
- hsa-miR-135a-5p
- hsa-miR-144-3p
- hsa-miR-34a-3p
- hsa-miR-6774-5p
- hsa-miR-130b-3p
- hsa-miR-892b
- hsa-miR-18a-5p
- hsa-miR-9-5p
- hsa-miR-132-3p
- hsa-miR-125b-5p
- hsa-miR-1-3p
- hsa-miR-96-5p
- hsa-miR-199a-5p
- hsa-miR-329-5p
- hsa-miR-224-5p
- hsa-miR-223-3p
- hsa-miR-6732-5p
- hsa-miR-138-5p
- hsa-miR-101-3p
- hsa-miR-503-5p
- hsa-miR-26a-5p
- hsa-miR-518c-3p
- hsa-miR-93-5p
- hsa-miR-365a-3p
- hsa-miR-625-5p
- hsa-miR-141-3p
- hsa-miR-126-3p
- hsa-miR-182-5p
- hsa-miR-3927-5p
- hsa-miR-152-3p
- hsa-miR-3201
- hsa-miR-106a-5p
- hsa-let-7c-5p
- hsa-miR-204-5p
- hsa-miR-181a-5p
- hsa-miR-6838-5p
- hsa-miR-29b-3p
- hsa-miR-9-3p
- hsa-miR-200b-3p
- hsa-miR-34a-5p
- hsa-miR-92a-1-5p
- hsa-miR-146a-5p
- hsa-miR-33b-5p
- hsa-miR-17-5p
- hsa-miR-378a-3p
- hsa-miR-429
- hsa-miR-199a-3p
- hsa-miR-130a-3p
- hsa-miR-203a-3p
- hsa-miR-33a-5p
- hsa-miR-186-5p
- hsa-miR-145-5p
- hsa-miR-422a
- hsa-miR-181b-5p
- hsa-miR-646
- hsa-miR-497-5p
- hsa-miR-107
- hsa-miR-200a-3p
- hsa-miR-29a-3p
- hsa-miR-1181
- hsa-miR-218-5p
- hsa-miR-128-3p
- hsa-miR-34c-5p
- hsa-miR-17-3p
- hsa-miR-519a-3p
- hsa-miR-200c-3p
